HMGA1 (high mobility group AT-hook 1)
Homo sapiens, ChEA3 tissue library, circulatory

Content: genes co-expressed with the factor in samples of this tissue

Co-expressed genes (300):
GIT1 KHSRP ACIN1 PTBP1 PXN DNAAF5 ADGRG1 FERMT3 ENG UBQLN4 ARHGAP23 PEAR1 RIPOR1 DCAF15 DPP9 EFHD2 CSK HNRNPUL1 HOXA4 PRKD2 NUP62 ESAM REPIN1 ELF4 STRN4
SETD1A ZC3H18 PPP6R1 GLYR1 SF1 RELA TBC1D10B ZNF598 PRRC2A EIF4G1 NEFH EPHA2 FAM171A1 SOX7 CNOT3 DENND4B SAP130 RAVER1 CHERP NECTIN1 ILF3 ATXN2L MAP1S REXO1 SRRT
CCDC86 ARHGAP17 LRCH4 ZC3H3 CRTC2 ROBO4 HOXA1 RASA3 ISL1 NDOR1 RAB5C RAPGEFL1 SHISA5 SF3A1 PRR14 GRIK4 ARHGEF15 TMEM39B AC255361.1 PTPN23 CLASRP GPSM3 TRIM25 PRCC MEPCE
ZC3H4 ZYX PRXL2B GPR4 LRRC71 SPINDOC EGFL7 SEC14L1 INPP5E ZNF512B NRGN INTS15 CARM1 CASC3 GNAI2 BCAR1 TBKBP1 SMARCA4 ZNF618 FKBP1A HGFAC ADAM15 CPSF7 CAPN15 FBRS
PKN3 UBALD2 RPAP1 MEN1 NBEAL2 RAB35 ZNF438 U2AF2 CACNG6 DDX39A RANGAP1 ZNF142 GATA2 VSIG2 ZNF710 TAP2 DAP ARHGDIA SMPD4 MFNG RP11-456N14.6 SIN3B SH2B3 PRR22 TRIM26
MYD88 BAG6 MED24 C1orf35 PCGF2 CCDC97 NOP14 HPCAL1 RASIP1 CIZ1 HOXA9 GSK3A CDC37 CCAR2 SNAPC4 HGS MSN TWNK BAHD1 SAFB2 FAM24B FOSL1 ZNF628 TMEM109 TOP3B
RBMXL2 GPATCH4 SCRIB DGCR8 VPS37C PRR29 GOLGA8H PIAS4 TICAM1 DNM2 BATF2 MDC1 KMT2B ECE1 POM121 SGTA CLMB FBRSL1 SH2D3C IL4I1 AP3D1 LRSAM1 GTF2H4 RAPGEF1 LYL1
MARK2 SCAF1 EEFSEC TSC22D4 UCP3 PRMT2IP MOV10 ZBTB49 HHEX ELAC2 PLAAT1 PLAGL2 S100A16 CS RP11-51F16.9 C19orf47 PSMC1P1 ATXN7L3 ARHGEF1 VPS37B TGFB1 DGKZ SRP68 PELP1 SEMA3F
GOLM1 ULK3 SMTN HPDL GDF15 IL15RA E2F4 GET4 GGA3 BCAN RP11-432I13.5 PITPNA MED15 CALM3 HSF1 SYMPK SF3A2 TCF3 MGLL CDK5R1 SMARCD1 ACSM4 NAPA ZC3H7B INPP1
PKN1 SP2 ABI3 PYY2 NOS3 COASY GTPBP1 EHD1 RP11-33O4.2 DMTN MBD6 TXNRD2 PPP1R18 CARD10 HCFC1 SART1 SHANK3 TUT1 PAK4 NRROS TRAV13-2 NECTIN2 MON1B AMH GDPD3
TTLL4 AC068134.10 UBE2D2 GRK2 SOX15 LARP1 SHKBP1 TRIM21 CACTIN OGFR MAP4K2 ZDHHC8 TECTA ASB6 RANBP10 HOXB4 GMEB2 CYP1A1 AOC2 ZNF205 TBC1D13 UBAP2L SLX9 NCOR2 MSH5-SAPCD1
AC243587.1 HMGN2P5 CDC42EP1 DHX37 SLC4A11 SLC25A28 ELAVL1 HDAC7 STYK1 ZNF653 LGALS9 PYCR2 CHRNA10 ORAI1 HIRA CDH5 PPM1G LTB4R2 DNMT1 CCDC137 GATAD2A GALE COL18A1 SAFB IP6K1
